GO term: membrane depolarization during action potential
Species: Homo sapiens
Database: Gene Ontology annotations
Description: The process in which membrane potential changes in the depolarizing direction from the negative resting potential towards the positive membrane potential that will be the peak of the action potential.
Identifier: GO:0086010
Parent terms: is a membrane depolarization; part of action potential
Child terms with annotated genes: membrane depolarization during cardiac muscle cell action potential (20)
Aspect: biological process
Evidence codes: IDA direct assay; IEA electronic annotation; IMP mutant phenotype; ISS sequence or structural similarity

Genes annotated directly (12):
- KCNH2 (potassium voltage-gated channel subfamily H member 2): involved in, IDA PMID:7604285
- SCN10A (sodium voltage-gated channel alpha subunit 10): involved in, IMP PMID:23115331; IEA
- SCN11A (sodium voltage-gated channel alpha subunit 11): involved in, IDA PMID:12384689; IMP PMID:24036948; IMP PMID:24776970; IEA
- SCN1A (sodium voltage-gated channel alpha subunit 1): involved in, IMP PMID:14672992; ISS; IEA
- SCN1B (sodium voltage-gated channel beta subunit 1): involved in, IDA PMID:30765606; IDA PMID:35277491; IDA PMID:36823201
- SCN2B (sodium voltage-gated channel beta subunit 2): involved in, IDA PMID:30765606; IDA PMID:35277491; IDA PMID:36823201
- SCN3A (sodium voltage-gated channel alpha subunit 3): involved in, IDA PMID:35277491
- SCN3B (sodium voltage-gated channel beta subunit 3): involved in, IDA PMID:20042427; IDA PMID:20226894; IMP PMID:21051419
- SCN5A (sodium voltage-gated channel alpha subunit 5): involved in, IDA PMID:14500339; IDA PMID:18065446; IDA PMID:22529811
- SCN8A (sodium voltage-gated channel alpha subunit 8): involved in, IDA PMID:36823201
- SCN9A (sodium voltage-gated channel alpha subunit 9): involved in, IDA PMID:30765606
- YWHAH (tyrosine 3-monooxygenase/tryptophan 5-monooxygenase activation protein eta): involved in, IDA PMID:16728661

Complexes and other annotated entities (3):
- Nav1.3 voltage-gated sodium channel complex, SCN1B-SCN2B variant: involved in, IDA PMID:35277491
- Nav1.6 voltage-gated sodium channel complex, SCN1B-SCN2B variant: involved in, IDA PMID:36823201
- Nav1.7 voltage-gated sodium channel complex, SCN1B-SCN2B variant: involved in, IDA PMID:30765606

Further genes annotated to more specific terms (16):
- CACNB2 (calcium voltage-gated channel auxiliary subunit beta 2)
- CACNA1G (calcium voltage-gated channel subunit alpha1 G)
- KCNJ2 (potassium inwardly rectifying channel subfamily J member 2)
- CACNA1D (calcium voltage-gated channel subunit alpha1 D)
- SCN4B (sodium voltage-gated channel beta subunit 4)
- SPTBN4 (spectrin beta, non-erythrocytic 4)
- CACNA2D1 (calcium voltage-gated channel auxiliary subunit alpha2delta 1)
- SLC8A1 (solute carrier family 8 member A1)
- TRPM4 (transient receptor potential cation channel subfamily M member 4)
- ANK2 (ankyrin 2)
- HCN4 (hyperpolarization activated cyclic nucleotide gated potassium channel 4)
- ANK3 (ankyrin 3)
- CACNA1C (calcium voltage-gated channel subunit alpha1 C)
- CAMK2D (calcium/calmodulin dependent protein kinase II delta)
- HCN2 (hyperpolarization activated cyclic nucleotide gated potassium and sodium channel 2)
- ATP1A2 (ATPase Na+/K+ transporting subunit alpha 2)
